Organism: Mus musculus
Source: miEAA, miRPathDB GO Biological process mature

microRNAs (2):
mmu-miR-142a-5p mmu-miR-186-5p

microRNA set: negative regulation of cytokine production
